Disease: autosomal dominant intellectual developmental disorder 43
Species: Rattus norvegicus
Database: Rat Genome Database disease ontology annotations
Description: An autosomal dominant intellectual developmental disorder characterized by delayed psychomotor development with impaired intellectual development and poor speech, hypotonia, and nonspecific dysmorphic features that has material basis in an autosomal dominant mutation of the HIVEP2 gene on chromosome 6q24.2.
Identifier: DOID:0070073
Synonyms: autosomal dominant mental retardation 43; autosomal dominant non-syndromic intellectual disability 43; intellectual disability, autosomal dominant 43; MRD43
Parent terms: is a autosomal dominant intellectual developmental disorder
Evidence codes: ISO sequence orthology

Genes annotated directly (3):
- Hivep2 (HIVEP zinc finger 2): ISO from OMIM; ISO from ClinVar PMID:23020937
- Qars1 (glutaminyl-tRNA synthetase 1): ISO from ClinVar PMID:24656866
- Tor1a (torsin family 1, member A): ISO from ClinVar PMID:25741868
